Organism: Homo sapiens
Source: KEA3, STRING library
Content: functional partners from STRING

Associated proteins (1769):
A1BG, A1BG-AS1, ABCB1, ABHD3, ABI1, ABI2, ABI3, ABL1, ABL2, ABTB1, ACE, ACP5, ACRBP, ACSL5, ACTB, ADA2, ADAM15, ADAM17, ADAM22, ADAM28, ADAM8, ADAMDEC1, ADAP1, ADAP2, ADGRE1,
ADGRE2, ADIPOQ, ADORA2A, ADORA3, ADRB2, AFAP1, AFDN, AFP, AGRN, AGT, AHR, AIF1, AKAP13, AKT1, AKT2, AKT3, ALB, ALG1, ALG11, ALG1L1P, ALG1L2, ALG2, ALOX5, ALOX5AP, AMH,
AMPH, ANG, ANKHD1, ANKRA2, ANKRD17, ANKRD22, ANKRD44, ANKRD54, ANXA2, ANXA5, AOAH, AP2B1, APBB1IP, APC, APC2, APOA1, APOB, APOBEC3G, APOBR, APOE, APP, AQP9, AR, ARAP2, ARAP3,
ARF1, ARF3, ARF4, ARF5, ARF6, ARHGAP15, ARHGAP25, ARHGAP27, ARHGAP30, ARHGAP35, ARHGAP4, ARHGAP45, ARHGAP9, ARHGDIA, ARHGDIB, ARHGDIG, ARHGEF1, ARHGEF16, ARL1, ARL10, ARL11, ARL13B, ARL14, ARL15, ARL16,
ARL17A, ARL17B, ARL2, ARL3, ARL4A, ARL4C, ARL4D, ARL5A, ARL5B, ARL5C, ARL6, ARL8A, ARL8B, ARL9, ARNT, ARPC1A, ARRB1, ARRB2, ARRDC2, ARRDC5, ASAP1, ASB2, ASB6, ASCL2, ATAD2B,
ATM, ATP12A, ATP4A, ATP7A, ATP8B4, ATRAID, ATXN2, ATXN2L, AURKA, AURKB, AURKC, AVPR2, AXIN1, AXIN2, AZI2, B2M, BATF, BAZ2B, BCAR1, BCKDHA, BCL2A1, BCL2L1, BCL3, BCL6, BCR,
BDNF, BEST1, BIN1, BIN2, BIRC2, BIRC3, BIRC6, BIRC7, BIRC8, BLK, BLNK, BMERB1, BMP10, BMP15, BMP2, BMP3, BMP4, BMP5, BMP6, BMP7, BMP8A, BMP8B, BPTF, BRD2, BRD4,
BTK, BTRC, BUB1B-PAK6, C1orf162, C1QA, C1QB, C1QC, C3, C3AR1, C5AR1, CABLES1, CABLES2, CALHM6, CALM1, CALM3, CAMK1, CAMK1D, CAMK1G, CAMK2A, CAMK2D, CAMK2G, CAMP, CANX, CAPG, CARD11,
CARD16, CARD9, CASK, CASKIN2, CASP1, CASP3, CASP5, CASP8, CASP9, CASR, CAT, CAV1, CAV3, CBL, CBLB, CBLC, CCDC88B, CCKBR, CCL11, CCL18, CCL19, CCL2, CCL23, CCL3, CCL3L3,
CCL4, CCL5, CCL8, CCND1, CCR1, CCR2, CCR3, CCR5, CCR7, CCR8, CCRL2, CD14, CD163, CD180, CD19, CD1C, CD1D, CD2, CD200R1, CD22, CD244, CD247, CD27, CD274, CD28,
CD2AP, CD300A, CD300C, CD300E, CD300LB, CD300LF, CD33, CD34, CD36, CD37, CD38, CD3E, CD3G, CD4, CD40, CD40LG, CD44, CD48, CD5, CD52, CD53, CD59, CD63, CD68, CD69,
CD72, CD74, CD79A, CD79B, CD80, CD82, CD83, CD84, CD86, CD8B, CD93, CDC34, CDC37, CDC37L1, CDC42, CDH1, CDK1, CDK12, CDK15, CDK16, CDK17, CDK18, CDK2, CDK3, CDK4,
CDK5, CDK6, CDKL1, CDKL2, CDKL4, CDKN1A, CDKN2A, CDO1, CEACAM1, CEACAM21, CEACAM3, CEACAM4, CEACAM5, CEACAM6, CEACAM8, CEBPA, CEBPB, CEBPE, CELF1, CELF2, CEP126, CERS1, CFAP100, CFL1, CFL2,
CFLAR, CFP, CHEK1, CHEK2, CHKA, CHKB, CHST15, CIITA, CIMAP1B, CISH, CLC, CLEC10A, CLEC12A, CLEC12B, CLEC1B, CLEC4A, CLEC4D, CLEC4E, CLEC5A, CLEC6A, CLEC7A, CLEC9A, CLECL1, CLIC1, CLIC2,
CLIC3, CLIC4, CLIC5, CLIC6, CLIP4, CLTC, CMKLR1, COG2, CORO1A, COTL1, CPA3, CPLANE2, CR1, CREB1, CREB5, CREBBP, CRIPTO, CRK, CRKL, CRP, CSF1, CSF1R, CSF2, CSF2RA, CSF2RB,
CSF3, CSF3R, CSK, CSNK2B, CST7, CSTA, CTLA4, CTNNB1, CTNND1, CTSC, CTSG, CTSS, CTSZ, CTTN, CUL3, CUL5, CX3CR1, CXCL1, CXCL10, CXCL12, CXCL13, CXCL2, CXCL8, CXCL9, CXCR1,
CXCR2, CXCR3, CXCR4, CYB5D2, CYBA, CYBB, CYFIP2, CYLD, CYP19A1, CYP1A1, CYP1A2, CYP1B1, CYP2D6, CYP3A4, CYTH1, CYTH4, CYTIP, DAAM1, DAAM2, DAB1, DAB2, DAPK3, DAPP1, DBNL, DCLRE1C,
DDX41, DDX47, DECR1, DENND1C, DERA, DERL1, DERL2, DERL3, DIAPH1, DIAPH2, DIRAS1, DIRAS2, DIRAS3, DLG1, DLG2, DLG3, DLG4, DLG5, DMC1, DNAJC27, DNAJC6, DNM1, DNM1L, DNM2, DNM3,
DOCK1, DOCK10, DOCK2, DOCK8, DOK1, DOK2, DOK3, DOK4, DOK5, DOK6, DOK7, DPEP2, DSTN, DUSP1, DUSP16, DUSP2, DUSP5, DUSP7, DUSP8, DUSP9, DVL1, DVL2, DVL3, DYSF, EBI3,
EDN1, EEIG1, EEIG2, EFNA1, EFNA2, EFNA3, EFNA4, EFNA5, EFNB1, EFNB2, EFNB3, EGF, EGFLAM, EGFR, EGR1, EIF2B4, ELANE, ELMO1, ELOC, EMILIN2, ENO1, ENO2, ENO3, ENO4, ENTPD1,
EP300, EPB41L1, EPHA1, EPHA2, EPHA3, EPHA4, EPHA5, EPHA6, EPHA7, EPHB1, EPHB2, EPO, EPOR, EPS15, EPS8, EPS8L1, ERAS, ERBB2, ERBB3, ERBB4, ERLEC1, ESR1, ETNK1, ETNK2, ETV6,
EVI2A, EVI2B, EVL, EVPL, EYS, EZR, F11R, F13A1, F2, F3, FAM174C, FANK1, FASLG, FCER1A, FCER1G, FCER2, FCGR1A, FCGR1BP, FCGR2A, FCGR2B, FCGR3A, FCGR3B, FCN1, FCRL4, FCRL6,
FER, FERMT3, FES, FFAR3, FGD2, FGD3, FGF2, FGF5, FGL2, FGR, FHDC1, FHL2, FKBP10, FKBP11, FKBP14, FKBP15, FKBP1A, FKBP1B, FKBP1C, FKBP2, FKBP3, FKBP4, FKBP5, FKBP6, FKBP7,
FKBP8, FKBP9, FLOT1, FLT1, FLT3, FMN1, FMN2, FMNL1, FN1, FOLR2, FOS, FOXC1, FOXG1, FOXO3, FOXP3, FPR1, FPR2, FPR3, FRAT1, FRAT2, FRMPD2, FRS2, FRS3, FURIN, FUT7,
FYB1, FYN, GAB1, GAB2, GAK, GAPDH, GAPT, GAS7, GAST, GATA2, GATA3, GATA5, GATA6, GBP5, GBX2, GCA, GCG, GCM2, GDF1, GDF10, GDF11, GDF15, GDF2, GDF3, GDF5,
GDF6, GDF7, GDF9, GEM, GGT1, GGT2P, GGTLC3, GHRH, GIMAP1, GIMAP4, GIMAP5, GIMAP6, GIMAP7, GIMAP8, GINS2, GLI1, GLI2, GMFG, GMIP, GNA15, GNAI1, GNAI2, GNAI3, GNGT2, GNLY,
GNRH1, GOPC, GP6, GP9, GPBAR1, GPC1, GPN2, GPR132, GPR183, GPR34, GPR65, GPR84, GPSM3, GPT, GRAP, GRAP2, GRAPL, GRB10, GRB14, GRB2, GRB7, GRID2IP, GRIN2A, GRIN2B, GRIP1,
GRIP2, GRK2, GRK3, GRK5, GRK6, GSK3B, GSN, GUK1, GYS1, GYS2, GZMA, GZMB, GZMH, GZMK, H3-7, HACE1, HAVCR2, HAX1, HBA1, HBA2, HBB, HBEGF, HCAR2, HCAR3, HCLS1,
HCST, HDC, HELZ2, HGF, HGS, HK3, HLA-A, HLA-B, HLA-C, HLA-DMA, HLA-DMB, HLA-DPA1, HLA-DPB1, HLA-DQA1, HLA-DQA2, HLA-DQB1, HLA-DRA, HLA-DRB1, HLA-E, HLA-F, HNF4A, HNRNPK, HP, HPGDS, HPR,
HRAS, HRH2, HSP90AA1, HSP90AB1, HSP90B1, HSPA1A, HSPA4, HSPA5, HSPA6, HSPB1, HSPB2, HSPB3, HSPBP1, HSPD1, HSPG2, HUNK, HVCN1, ICAM1, ICAM2, IFI30, IFITM1, IFNB1, IFNG, IGDCC3, IGF1,
IGF2, IGF2BP1, IGFBP3, IGHV3-11, IGHV3-15, IGHV3-43D, IGHV4-38-2, IGLL1, IGLL5, IGSF10, IGSF6, IKBKG, IKZF1, IL10, IL10RA, IL12RB1, IL13, IL16, IL18, IL18RAP, IL1B, IL1R2, IL1RN, IL2, IL27,
IL2RA, IL2RG, IL3, IL3RA, IL4, IL5, IL5RA, IL6, IL6R, IL6ST, IL7, IL7R, ILK, ILKAP, INF2, INHA, INHBA, INHBB, INHBC, INHBE, INPP5B, INPP5D, INPP5E, INPP5J, INPP5K,
INPPL1, INS, INS-IGF2, IPCEF1, IQSEC1, IRAG2, IRAK3, IRAK4, IRF1, IRF2BPL, IRF3, IRF5, IRF7, IRF8, IRS1, IRS2, IRS4, ITCH, ITGA2, ITGA2B, ITGA4, ITGAD, ITGAL, ITGAM, ITGAV,
ITGAX, ITGB1, ITGB2, ITGB3, ITGB6, ITGB7, ITIH4, ITK, ITPKB, ITPKC, ITSN1, ITSN2, JAK1, JAK2, JAK3, JAML, JUN, KBTBD11, KCNA3, KCNMA1, KCNQ1, KDM6A, KDM6B, KDR, KHDRBS1,
KIAA1614, KIDINS220, KIF11, KIF16B, KIF20A, KIF21B, KIT, KITLG, KLF2, KLHL6, KLK3, KLRF1, KRAS, LAIR1, LAIR2, LAMP1, LAPTM5, LAT, LAT2, LCK, LCP1, LCP2, LEFTY1, LEFTY2, LEP,
LETMD1, LGALS3, LGALS9, LHCGR, LIG3, LIG4, LILRA1, LILRA2, LILRA4, LILRA5, LILRA6, LILRB1, LILRB2, LILRB3, LILRB4, LINGO3, LIPN, LLGL1, LMO2, LMO4, LNX1, LNX2, LONRF2, LPA, LPXN,
LRG1, LRGUK, LRIT1, LRIT3, LRP8, LRRC17, LRRC25, LRRC55, LRRK2, LRSAM1, LSP1, LST1, LTB, LTB4R, LY75, LY86, LY96, LYN, LYZ, MAFB, MAGI3, MAP2K1, MAP2K2, MAP2K3, MAP2K4,
MAP2K5, MAP2K7, MAP3K15, MAP3K5, MAP3K6, MAP3K8, MAP4K5, MAPK1, MAPK10, MAPK11, MAPK12, MAPK13, MAPK14, MAPK15, MAPK3, MAPK4, MAPK6, MAPK7, MAPK8, MAPK9, MAPKAPK2, MAPKAPK3, MAPKAPK5, MARCO, MATK,
MB, MCEMP1, MCF2, MCL1, MDM2, MED28, MEF2C, MEFV, MELK, MEN1, MET, METTL13, MFNG, MFSD1, MGAM, MIB1, MIB2, MKNK2, MMD2, MME, MMP9, MNDA, MPDZ, MPEG1, MPO,
MPP1, MPP2, MPP3, MRAS, MRC1, MRPL16, MS4A1, MS4A14, MS4A4A, MS4A6A, MS4A7, MSN, MSR1, MSTN, MTG1, MTOR, MTPN, MX1, MYBPC3, MYC, MYD88, MYH7B, MYLK4, MYO1A, MYO1D,
MYO1F, MYO1G, MYO7A, MYO7B, MYOC, MYSM1, NAIP, NCAM1, NCF1, NCF2, NCF4, NCK1, NCK2, NCKAP1, NCKAP1L, NCOA5, NEDD4, NEDD4L, NEDD9, NEK2, NEK6, NEK7, NEURL1, NF1, NF2,
NFAM1, NFKBIA, NFKBID, NFKBIE, NFKBIZ, NGEF, NGF, NHERF1, NHERF2, NHERF4, NIBAN1, NIM1K, NKG7, NLRC4, NLRP3, NME8, NMT1, NOD2, NODAL, NOS3, NOTCH1, NOX1, NOX3, NPL, NPM1,
NR0B2, NRAS, NRROS, NTAN1, NTF3, NTF4, NUCLEOLIN, NUMB, NUMBL, OCM, OCRL, OLIG1, OMA1, OPRL1, OS9, OSCAR, OSM, OSTF1, OXER1, OXSR1, OXT, P2RX1, P2RY12, P2RY13, P2RY6,
PACS1, PACS2, PACSIN3, PAG1, PAK1, PAK2, PAK3, PAK4, PAK5, PAPLN, PARD3, PARD3B, PARD6A, PARD6B, PARD6G, PARVG, PASK, PATJ, PAX1, PAX5, PDCD6IP, PDGFB, PDGFRB, PDHX, PDIK1L,
PDLIM7, PDP1, PDP2, PDPK1, PDZD11, PDZD2, PDZD7, PDZK1, PECAM1, PELI1, PF4, PGR, PHKG1, PHLPP2, PI3, PI4KB, PIDD1, PIGA, PIK3AP1, PIK3C2A, PIK3C2B, PIK3C3, PIK3CA, PIK3CB, PIK3CD,
PIK3CG, PIK3R1, PIK3R2, PIK3R3, PIK3R5, PIK3R6, PILRA, PIM1, PIM2, PIM3, PITX2, PKLR, PKM, PLA2G7, PLAC8, PLAG1, PLAGL2, PLAT, PLAU, PLAUR, PLBD1, PLCB1, PLCB2, PLCB3, PLCB4,
PLCD1, PLCD3, PLCD4, PLCE1, PLCG1, PLCG2, PLCH1, PLCH2, PLCL1, PLCL2, PLCZ1, PLD1, PLD2, PLD4, PLEK, PLEKHO2, PLG, PLPP6, PNCK, PNOC, POFUT1, POLB, POMC, PP2D1, PPBP,
PPEF1, PPEF2, PPID, PPM1A, PPM1B, PPM1D, PPM1E, PPM1F, PPM1G, PPM1K, PPM1L, PPM1N, PPP1CA, PPP1CB, PPP1CC, PPP1R16B, PPP2CA, PPP2CB, PPP2R5A, PPP2R5B, PPP2R5C, PPP2R5D, PPP2R5E, PPP3CA, PPP3CB,
PPP3CC, PPP4C, PPP5C, PPP5D1P, PPP6C, PPT1, PPTC7, PRAM1, PRDM10, PREX1, PRF1, PRKAA1, PRKAA2, PRKAB1, PRKAB2, PRKACA, PRKACB, PRKACG, PRKCB, PRKCD, PRKDC, PRKX, PRL, PROK2, PRRC2C,
PRSS1, PRSS3, PRSS3P2, PRTN3, PSD, PSD4, PSKH1, PSKH2, PSMB9, PSMC6, PSTPIP1, PSTPIP2, PTAFR, PTCRA, PTEN, PTGDR, PTGES3, PTGS2, PTH, PTK2, PTK2B, PTPN1, PTPN11, PTPN12, PTPN13,
PTPN14, PTPN18, PTPN2, PTPN20, PTPN21, PTPN22, PTPN23, PTPN3, PTPN4, PTPN5, PTPN6, PTPN7, PTPN9, PTPRA, PTPRB, PTPRC, PTPRCAP, PTPRD, PTPRE, PTPRF, PTPRG, PTPRH, PTPRJ, PTPRK, PTPRM,
PTPRN, PTPRN2, PTPRO, PTPRQ, PTPRR, PTPRS, PTPRT, PTPRU, PTPRZ1, PTS, PXN, PYCARD, RAB11A, RAB11B, RAB12, RAB14, RAB25, RAB2A, RAB2B, RAB31, RAB39A, RAB39B, RAB42, RAB44, RAB4A,
RAB4B, RAB5A, RAB7A, RAB7B, RABGEF1, RABL2A, RABL2B, RAC1, RAC2, RAC3, RACK1, RAD51, RAD51B, RAD51C, RAD51D, RAF1, RALA, RALB, RALGDS, RALGPS2, RAP1A, RAP1B, RAP2A, RAP2B, RAP2C,
RAPGEF1, RASA1, RASA3, RASAL3, RASD1, RASD2, RASGEF1B, RASGRF1, RASGRF2, RASGRP1, RASGRP2, RASGRP3, RASGRP4, RASL10A, RASL10B, RASL11A, RASL11B, RASL12, RASSF2, RBBP8NL, RBL2, RDX, REL, RELB, RELN,
REM1, REM2, REN, RERG, RERGL, RESP18, RET, RETN, RGL1, RGS1, RGS10, RGS11, RGS12, RGS13, RGS14, RGS16, RGS17, RGS18, RGS19, RGS2, RGS20, RGS21, RGS3, RGS4, RGS5,
RGS6, RGS7, RGS8, RGS9, RHBDL3, RHEB, RHEBL1, RHO, RHOA, RHOB, RHOBTB1, RHOBTB2, RHOBTB3, RHOC, RHOD, RHOF, RHOG, RHOH, RHOJ, RHOQ, RHOT1, RHOT2, RHOU, RHOV, RICTOR,
RIOK1, RIPK3, RIT1, RIT2, RNASE2, RNASE3, RNASE6, RND1, RND2, RND3, RPL10, RPL10L, RPS3, RPS6KA1, RPS6KA5, RPS6KB1, RPS6KB2, RRAD, RRAS, RRAS2, RSU1, RUBCNL, RUFY1, RUFY4, RXFP2,
RXRA, S100A12, S100A8, S100A9, S100B, S1PR1, S1PR4, SAG, SAMD5, SAMHD1, SAMSN1, SAP130, SASH1, SASH3, SEC23A, SEC23B, SEC61B, SELE, SELL, SELP, SELPLG, SEMA4A, SERPINA1, SERPINC1, SERPINE1,
SF3B3, SFN, SFTPB, SGK1, SGK2, SGK3, SH2B2, SH2B3, SH2D1A, SH2D1B, SH2D3C, SH3BP1, SH3BP2, SH3BP5, SH3GL1, SH3GL3, SH3KBP1, SH3PXD2A, SH3PXD2B, SHANK1, SHANK2, SHB, SHBG, SHC1, SHC2,
SHC3, SHC4, SHH, SIGLEC1, SIGLEC10, SIGLEC12, SIGLEC14, SIGLEC5, SIGLEC7, SIGLEC9, SIL1, SIPA1, SIRPA, SIRPB1, SIRPB2, SIRPD, SKAP1, SKAP2, SKP1, SLA, SLAMF1, SLAMF7, SLAMF8, SLC11A1, SLC11A2,
SLC15A3, SLC2A1, SLC2A4, SLC2A5, SLC2A9, SLC31A2, SLC37A2, SLC40A1, SLC46A2, SLC67A1, SLC7A7, SMAD2, SMAD3, SMAD4, SMAD5, SMUG1, SNCA, SNX17, SNX18, SNX20, SNX33, SNX9, SOCS1, SOCS2, SOCS3,
SOCS4, SOCS6, SOD2, SOD3, SOS1, SOS2, SP1, SP110, SP140, SPI1, SPN, SPNS3, SPON1, SPP1, SPPL2A, SPRR2A, SRC, SRGN, SRSF1, SSH2, SST, STAB1, STAM, STAM2, STAP1,
STAT1, STAT2, STAT3, STAT4, STAT5A, STAT5B, STAT6, STIM1, STIP1, STK10, STK11, STK17B, STK24, STK25, STK26, STK3, STK32A, STK38, STK38L, STK4, STK40, STX11, STX2, STYXL1, SUCNR1,
SUCO, SULT1E1, SYK, SYNGAP1, SYNJ1, SYNJ2, SYNJ2BP, TAB1, TAF6, TAF7, TAF7L, TAGAP, TAMALIN, TBC1D10C, TBCE, TBKBP1, TBX21, TBXAS1, TCF15, TCIRG1, TEN1-CDK3, TESC, TFEC, TFRC, TG,
TGFB1, TGFB2, TGFB3, THBS1, THEMIS, THEMIS2, THRA, TIAM1, TICAM1, TIFAB, TIPE2, TKFC, TLN1, TLR1, TLR10, TLR2, TLR3, TLR4, TLR5, TLR6, TLR7, TLR8, TLR9, TM9SF2, TM9SF4,
TMC8, TMED5, TMEM164, TMEM176B, TMEM71, TNF, TNFAIP2, TNFRSF11A, TNFRSF1B, TNFRSF4, TNFSF11, TNFSF13, TNFSF13B, TNFSF8, TNIP1, TNK1, TNK2, TNS1, TNS2, TNS3, TOM1L1, TOX2, TP53, TP53RK, TRAF1,
TRAF3, TRAF3IP3, TRAF6, TRAF7, TRAP1, TRAPPC11, TREM1, TREM2, TREML1, TREML4, TRIB1, TRIB2, TRIB3, TRIM22, TRIM23, TRPC4, TRPM2, TRPV4, TRPV6, TSG101, TSHR, TSPAN32, TSSK1B, TSSK2, TSSK3,
TSSK4, TSSK6, TTR, TWIST1, TXLNB, TXNIP, TYMP, TYR, TYROBP, UAP1, UAP1L1, UBA7, UBE2A, UBE2B, UBE2C, UBE2D1, UBE2D2, UBE2D3, UBE2D4, UBE2E1, UBE2E2, UBE2E3, UBE2G1, UBE2I, UBE2J1,
UBE2K, UBE2L3, UBE2L6, UBE2N, UBE2O, UBE2R2, UBE2S, UBE2T, UBE2U, UBE2W, UBE2Z, UGP2, UGT2B17, ULK3, UNC119, UNC79, UNC93B1, USH1C, USP32, VAMP4, VAMP8, VASP, VAV1, VAV2, VAV3,
VCAM1, VCL, VEGFA, VIM, VLDLR, VNN2, VNN3P, VPREB1, VPS35, VSIG4, VSIR, VTN, VWF, WAS, WASF2, WASL, WDCP, WDFY4, WDR64, WDTC1, WHRN, WIPF1, WNK1, XCR1, XIAP,
XKR7, XPO1, XRCC3, YES1, YWHAB, YWHAE, YWHAG, YWHAH, YWHAQ, YWHAZ, YY2, ZAP70, ZDHHC5, ZFYVE1, ZFYVE19, ZMYND15, ZNF618, ZNF622, ZNF831

Kinase: HCK (HCK proto-oncogene, Src family tyrosine kinase)
